Gene list: PMC10604560__F3
Species: Homo sapiens
Database: Harmonizome dataset PFOCR Pathway Figure Associations 2024
Description: Lipid metabolism (Pathway Figure Optical Character Recognition, )
Study: PMC10604560
Link: https://pfocr.wikipathways.org/figures/PMC10604560__F3.html
Set type: pathway
Association: protein-pathway associations extracted from figures in published literature
Measurement: association by literature curation

Genes (8):
- ACLY (ATP citrate lyase)
- CD36 (CD36 molecule (CD36 blood group))
- ELOVL6 (ELOVL fatty acid elongase 6)
- FASN (fatty acid synthase)
- LPA (lipoprotein(a))
- PPARA (peroxisome proliferator activated receptor alpha)
- TG (thyroglobulin)
- TNF (tumor necrosis factor)
